GO term: polyprenyl diphosphate synthase complex
Species: Canis lupus familiaris
Database: Gene Ontology annotations
Description: A complex that possesses polyprenyl diphosphate synthase activity involved in the synthesis of the isoprenoid chain of ubiquinone whose length varies between organisms.
Identifier: GO:0032476
Parent terms: is a transferase complex
Child terms with annotated genes: heterotetrameric polyprenyl diphosphate synthase complex (1); dehydrodolichyl diphosphate synthase complex (2)
Aspect: cellular component
Evidence codes: IBA biological aspect of ancestor

Genes annotated directly (1):
- PDSS1 (decaprenyl diphosphate synthase subunit 1): part of, IBA

Further genes annotated to more specific terms (2):
- NUS1 (NUS1 dehydrodolichyl diphosphate synthase subunit)
- DHDDS (dehydrodolichyl diphosphate synthase subunit)
